Gene set: TG(20:3n6/20:2n6/o-18:0)
Species: Homo sapiens
Database: Harmonizome dataset HMDB Metabolites of Enzymes
Link: http://www.hmdb.ca/metabolites/HMDB53868
Set type: metabolite
Association: protein-metabolite associations by manual literature curation
Measurement: association by literature curation

Genes (34):
APOA1, APOA4, APOA5, APOB, APOC3, APOE, CD36, CEL, CES1, CETP, CPT1A, CPT1B, CPT2, DGAT1, DGAT2, LIPA, LIPC, LIPE, LIPF, LIPG, LPL, MGLL, MOGAT1, MOGAT2, MOGAT3,
MTTP, P4HB, PLB1, PNLIP, PNLIPRP1, PNLIPRP2, PNPLA3, PNPLA4, SLC27A1
